Gene set: ventral nerve cord
Species: Caenorhabditis elegans
Database: WormEnrichr library Anatomy GeneRIF Predicted zscore
Set type: genes predicted for the term from their co-expression with genes already linked to it

Genes (200):
aat-3, abts-3, acy-1, aex-3, agr-1, ajm-1, alg-1, apa-2, arcp-1, arrd-4, atgp-1, attf-4, B0198.3, bam-2, bug-1, C02B10.3, C11E4.6, C14A11.2, C29H12.6, C35E7.4, ccb-1, cdh-1, cdh-9, cdka-1, ceh-6,
cest-19, cfi-1, che-12, che-2, che-3, cmk-1, cpna-5, crb-1, ctbp-1, cutl-26, daf-19, daf-3, ddr-1, ddr-2, dep-1, dgk-1, dip-2, dlg-1, dyn-1, dys-1, egl-19, egl-2, egl-30, ephx-1, exc-7,
F07A5.4, F10E7.9, F10G8.8, F11D5.1, F25F8.1, F26F12.3, F28E10.1, F32B5.7, F33G12.6, F38B6.6, F47G4.4, F54C8.6, F54E4.3, fln-2, fmi-1, fmil-1, frm-3, gbb-1, gogo-1, gpa-7, gpb-1, grdn-1, H10E21.5, H11E01.3, hda-4,
hif-1, hlb-1, hlh-30, hst-3.2, inx-1, jac-1, jip-1, jmjd-3.1, jnk-1, jph-1, K05F1.6, K09F5.6, klc-2, kpc-1, lad-2, ldb-1, lev-10, lgc-39, lim-4, lin-14, lin-17, lin-59, lrch-1, mab-20, madd-2,
madd-4, magi-1, mapk-15, marc-5, max-1, mfsd-6, mig-10, mig-39, miz-1, mpz-1, myrf-2, ncam-1, nep-21, nhr-3, nlr-1, nrx-1, olrn-1, pag-3, pitp-1, plc-1, plx-2, ptl-1, ptp-1, ptp-3, ptrg-1,
qui-1, R03H10.2, rbf-1, rga-9, rgs-6, rhgf-1, rig-1, rig-3, rpm-1, rrc-1, rsf-1, sad-1, sax-3, scd-1, set-19, shn-1, sipa-1, slo-1, sma-9, spc-1, stn-1, sup-37, syd-1, syd-2, syd-9,
syg-1, syg-2, T28D6.4, tag-278, tba-5, ten-1, tln-1, toca-1, toe-4, tpa-1, ttx-1, ttyh-1, unc-1, unc-10, unc-103, unc-104, unc-115, unc-13, unc-14, unc-18, unc-2, unc-33, unc-36, unc-41, unc-44,
unc-51, unc-53, unc-6, unc-7, unc-70, unc-73, unc-79, unc-80, unc-86, unc-9, vab-15, vab-3, W03G11.4, Y39G10AR.11, Y43F8C.3, Y54G2A.26, Y64G10A.7, Y73F8A.5, Y97E10AR.1, zag-1, zfh-2, zfp-1, ZK265.7, ZK287.1, zoo-1
